# P9

Organism: Caenorhabditis elegans
Source: Alliance of Genome Resources curated wild-type expression

The ninth (count from anterior-most) of twelve postembryonic blast cells for ventral cord motorneurons, ventral hypodermis, vulva, male preanal ganglion; ventral hypodermis in L1.

Genes expressed here (35):
- apr-1 (Adenomatous polyposis coli protein;Adenomatous polyposis coli protein-related protein 1): (Nematoda Life Stage, immunohistochemistry) PMID:10766743
- ceh-20 (Homeobox protein ceh-20): (Nematoda Life Stage, in situ reporter) PMID:15750187
- cul-2 (Cullin-2): (Nematoda Life Stage, immunohistochemistry) PMID:10587644
- cye-1 (G1/S-specific cyclin-E): (Nematoda Life Stage, immunohistochemistry) PMID:12606285
- daf-12 (Nuclear hormone receptor HR3;Nuclear hormone receptor family member daf-12): (Nematoda Life Stage, in situ reporter) PMID:10859169
- daf-3 (Smad protein daf-3): (Nematoda Life Stage, in situ reporter) PMID:9334330
- dpy-19 (C-mannosyltransferase dpy-19): (Nematoda Life Stage, in situ reporter) PMID:11023868
- dpy-7 (Cuticle collagen dpy-7): (Nematoda Life Stage, in situ reporter) PMID:9121480
- egl-18 (Putative transcription factor egl-18): (Nematoda Life Stage, in situ reporter) PMID:14975731
- elt-3 (Transcription factor elt-3): (Nematoda Life Stage, immunohistochemistry) PMID:10191044
- ets-4 (Transcription factor ets-4): (Nematoda Life Stage, in situ reporter) PMID:11175356
- flp-21 (GLGPRPLRF-amide): (Nematoda Life Stage, in situ reporter) PMID:15236235
- hbl-1 (C2H2-type domain-containing protein;Hunchback-like protein): (Nematoda Life Stage, in situ reporter) PMID:9917360; (Nematoda Life Stage, in situ reporter) PMID:12737800
- hlh-3 (Helix-loop-helix protein 3): (Nematoda Life Stage, in situ reporter) PMID:18586090
- let-502 (Rho-associated protein kinase let-502): (Nematoda Life Stage, in situ reporter) PMID:10208747
- let-70 (Ubiquitin-conjugating enzyme E2 2): (Nematoda Life Stage, in situ reporter) PMID:8670823
- lin-14 (Protein lin-14): (Nematoda Life Stage, immunohistochemistry) PMID:2922060
- lin-39 (Homeobox protein lin-39): (Nematoda Life Stage, in situ reporter) PMID:16412617
- lpr-1 (Lipocalin domain-containing protein;Lipocln_cytosolic_FA-bd_dom domain-containing protein): (Nematoda Life Stage, in situ reporter) PMID:19269285
- mab-5 (Homeobox protein mab-5): (Nematoda Life Stage, immunohistochemistry) PMID:8103754
- nhr-25 (Nuclear hormone receptor family member nhr-25): (Nematoda Life Stage, in situ reporter) PMID:10772806
- nhr-40 (Nuclear hormone receptor family member nhr-40): (Nematoda Life Stage, in situ reporter) PMID:16920335
- pax-3 (Paired box protein 3 homolog): (L1 larva Ce, in situ reporter) PMID:26953187
- plx-1 (Sema domain-containing protein): (Nematoda Life Stage, in situ reporter) PMID:11959816
- plx-2 (Plexin-2): (Nematoda Life Stage, in situ reporter) PMID:17507686
- pry-1 (Axin-like protein pry-1): (Nematoda Life Stage, in situ reporter) PMID:12023307
- psa-3 (Transcriptional coregulator psa-3): (Nematoda Life Stage, in situ reporter) PMID:16824957
- qua-1 (Protein qua-1): (Nematoda Life Stage, in situ reporter) PMID:16502424
- ref-2 (Zinc finger transcription factor ref-2): (Nematoda Life Stage, in situ reporter) PMID:23586691; (Nematoda Life Stage, in situ reporter) PMID:17244357; 1 more
- unc-40 (Netrin receptor unc-40): (Nematoda Life Stage, in situ reporter) PMID:8861903
- unc-6 (Netrin unc-6): (Nematoda Life Stage, in situ reporter) PMID:20382828; (Nematoda Life Stage, in situ reporter) PMID:8562088
- unc-73 (CRAL-TRIO domain-containing protein;DH domain-containing protein;Rho guanine nucleotide exchange factor 26;Triple functional domain protein): (Nematoda Life Stage, in situ reporter) PMID:9529254; (Nematoda Life Stage, in situ reporter) PMID:16140983
- unc-83 (KASH domain-containing protein;Nuclear migration protein unc-83): (Nematoda Life Stage, immunohistochemistry) PMID:11748140
- vab-15 (Homeobox protein vab-15): (Nematoda Life Stage, in situ reporter) PMID:11333230
- wrt-8 (Warthog protein 8 N-product): (Nematoda Life Stage, in situ reporter) PMID:10523520

Identifier: WBbt:0006778
Parent terms: is a ventral cord blast cell
